Disease: Palpitations
Species: Homo sapiens
Database: DisGeNET, all sources
UMLS: C0030252
Class: Finding

Score 0.1 to 0.3 (70):
SLC25A4, ATRX, CACNA1S, CACNA2D1, CAV1, CAV3, CLCNKB, DAXX, DLST, DSC2, DSG2, FH, FOS, GABRA3, GATA4, GATA6, GYG1, KCNA5, KCND3, KCNH2, KCNJ2, KCNQ1, MAX, MDH2, MEN1,
MYL2, MYL3, MYL4, NPPA, PKP2, POLG, PPARG, RET, SCN5A, SCN9A, SDHA, SDHB, SDHC, SDHD, SLC12A3, NR2F2, TP53, TTN, VHL, CNBP, SLC25A11, TMEM94, KCNE2, AGPAT2, POPDC1,
POLG2, KIF1B, ISCU, BSCL2, STRN4, RRM2B, PRKAG2, TET2, SDHAF2, TMEM127, TWNK, CPA6, JPH2, CDH23, CRELD1, FKRP, TMEM43, CAVIN1, KCNJ18, TTN-AS1
